# abnormal vagina epithelium morphology

Organism: Mus musculus
Source: Mouse Genome Informatics, Mammalian Phenotype annotations of single-gene genotypes

any structural anomaly of the epithelial layer of the vagina

Genes whose perturbation gives this phenotype (9):
- Apc (APC, WNT signaling pathway regulator): Apc<Min>/Apc<+> PMID:11215675
- Esr1 (estrogen receptor 1 (alpha)): Esr1<tm1Ksk>/Esr1<tm1Ksk> PMID:11784006
- Fshr (follicle stimulating hormone receptor): Fshr<tm1Saco>/Fshr<tm1Saco> PMID:11089565
- Gata5 (GATA binding protein 5): Gata5<tm1Eno>/Gata5<tm1Eno> PMID:10866681
- Kiss1 (KiSS-1 metastasis-suppressor): Kiss1<tm1Rla>/Kiss1<tm1Rla> PMID:17595229
- Krt14 (keratin 14): Krt14<tm1Efu>/Krt14<tm1Efu> PMID:7539810
- Ncoa3 (nuclear receptor coactivator 3): Ncoa3<tm1Jxu>/Ncoa3<tm1Jxu> PMID:10823921
- Rab25 (RAB25, member RAS oncogene family): Rab25<tm1Jrgo>/Rab25<tm1Jrgo> PMID:20197623
- Trp63 (transformation related protein 63): Trp63<tm1Fmc>/Trp63<tm1Fmc> PMID:10227294

Identifier: MP:0001140
Synonyms: abnormal vaginal epithelium morphology
Parent terms: is a abnormal vagina morphology
